Theiler's encephalomyelitis virus (STRAIN BEAN 8386): curated Gene Ontology annotations
Source: UniProt-GOA
Evidence codes: IDA direct assay; ISS sequence or structural similarity

host cell cytoplasmic vesicle membrane (cellular component, GO:0044162)
- P08544 (Genome polyprotein): located in, ISS

symbiont-mediated activation of host autophagy (biological process, GO:0039520)
- P08544: involved in, ISS

symbiont-mediated suppression of host mRNA export from nucleus (biological process, GO:0039522)
- P08544: involved in, IDA PMID:26115166
